RNAi Phenotypes WormBase 2018
Organism: Caenorhabditis elegans
Source: WormEnrichr
Each entry lists genes associated with a phenotype.

tunicamycin hypersensitive WBPhenotype:0001724: uggt-2, ero-1, uggt-1, rnf-121, crp-1, dnj-7, vhp-1
male sterile WBPhenotype:0000692: hmg-1.2, ife-5, mdt-6, egl-8, ife-1
feminization of XX and XO animals WBPhenotype:0000687: fog-1, fog-3, fbf-2, nos-3, fbf-1, gld-1, fem-1, fem-2
cell morphology variant WBPhenotype:0000533: unc-53, F55C7.2, cul-4, gld-1, unc-73, sas-5
body elongation variant WBPhenotype:0001478: dlg-1, let-413, nhr-40, tni-1, zoo-1, let-805, nhr-60, smo-1
maternal effect sterile WBPhenotype:0001504: par-5, mrg-1, set-2, K08F4.3, set-31, gtbp-1, meg-1, mes-4
cadmium response variant WBPhenotype:0001653: nsy-1, tir-1, mdt-15, sek-1, pmk-1
endosome biogenesis variant WBPhenotype:0001803: rabx-5, pab-1, vab-10, rme-6, rpl-30
increased pathogen accumulation WBPhenotype:0002159: lbp-7, bec-1, drd-50, lec-11, dnj-11
mitochondrial DNA repair variant WBPhenotype:0002120: eat-3, pink-1, drp-1, bec-1, fzo-1, unc-51
mitochondrial DNA copy number variant WBPhenotype:0002129: rnr-2, atl-1, rnr-1, hmg-5, phb-2, phb-1, ucp-4
fat associated body size decreased WBPhenotype:0002279: acs-1, sptl-1, fat-7, fat-6, lpin-1, cyp-29A2
reproductive system development variant WBPhenotype:0000624: spg-7, fat-6, fat-5, elac-2, elo-2, par-3
muscle system morphology variant WBPhenotype:0000603: unc-89, ten-1, rnf-5, unc-95, unc-94
adherens junction variant WBPhenotype:0001745: dlg-1, let-413, hmp-1, hmp-2, let-502, hmr-1, unc-94
anterior pharynx variant WBPhenotype:0000115: hop-1, cbs-1, aph-1, tbx-2, ubc-9
mechanosensation variant WBPhenotype:0000315: hipr-1, mtd-1, rhgf-1, ldb-1, gpa-12
connected mitochondria WBPhenotype:0001402: hsp-6, drp-1, ddp-1, tomm-7, immt-2
fat associated body size increased WBPhenotype:0001902: sams-1, dhs-16, atgl-1, acox-1.3, let-767, acox-1.2, mboa-7, sams-5
protein complex organization variant WBPhenotype:0002132: hsp-60, ubl-5, spg-7, tfg-1, clpp-1, rps-14, ulp-2, Y71A12B.10
gamma ray induced apoptosis decreased WBPhenotype:0001896: ama-1, rpoa-2, cep-1, cbp-1, F45H10.2, garr-1, mpk-1
muscle missing WBPhenotype:0001597: med-1, pie-1, cbp-1, pal-1, sknr-1, clec-178, skn-1, med-2
ectopic cell WBPhenotype:0001303: ref-1, cbp-1, cnk-1, pop-1, lin-41
vulval cell induction increased WBPhenotype:0000218: ark-1, cam-1, kin-19, T23G7.2, dpl-1, apr-1
cell fusion variant WBPhenotype:0000165: vha-17, nhr-67, vha-12, vha-1, egl-18
germ cell differentiation variant WBPhenotype:0000894: dsl-5, Y75B12B.11, arg-1, T10B5.3, apx-1, cye-1, mex-3
spermatheca physiology variant WBPhenotype:0000978: plc-3, plc-1, inx-12, stim-1, mel-11, nmy-1, valv-1
lumpy WBPhenotype:0000406: cyn-4, hlh-1, rac-2, nmy-1, egl-18
swollen intestine WBPhenotype:0000085: dss-1, ifa-1, spp-5, mrpl-45, rsr-2
RNA degradation variant WBPhenotype:0001826: let-711, mex-6, xrn-1, xrn-2, mex-5, spn-4
lysosome organization biogenesis variant WBPhenotype:0001430: nhr-227, pab-1, vab-10, daf-15, nhr-115, rpl-30, let-363
reproductive system morphology variant WBPhenotype:0000605: let-413, cki-1, pab-1, atx-2, gck-1, tln-1, D2045.5
isoamyl alcohol chemotaxis defective WBPhenotype:0000304: ptc-1, ptc-2, vha-6, F21H12.3, myrf-1, qua-1, atp-3
DNA damage checkpoint variant WBPhenotype:0000741: clk-2, akap-17A, gen-1, drh-3, hus-1, chk-1, rad-51, gid-7
nicotine resistant WBPhenotype:0001203: lev-1, nra-3, soc-1, nra-2, nra-1, unc-38, unc-29, unc-63
cell cycle delayed WBPhenotype:0000318: par-5, atl-1, paa-1, npp-19, div-1, apn-1, chk-1, let-92
supernumerary centrosomes WBPhenotype:0002002: cki-2, elpc-2, cye-1, cdk-2, hasp-2
tail swelling WBPhenotype:0000338: ist-1, clec-86, alh-10, clec-17, thn-3, thn-2, thn-1, clec-60
octanol chemotaxis defective WBPhenotype:0000412: glp-1, osm-7, osm-11, rgs-3, lin-12, dos-2
intestinal physiology variant WBPhenotype:0001093: plc-3, rsp-8, vha-8, egl-8, nhx-2
